RXRA (retinoid X receptor alpha)
Homo sapiens, ChEA3 tissue library, hematopoietic

Content: genes co-expressed with the factor in samples of this tissue

Co-expressed genes (300):
EHBP1L1, ARAP1, COTL1, LILRB2, ZBTB7B, SPI1, TCIRG1, CSF1R, PLXNB2, C10orf105, PSAP, FCGR2C, GPR20, LRRC25, TNFRSF1B, RARA, LILRA1, CROCC2, ARRB2, KNDC1, EFHD2, FCGR3A, VASP, CYP4F22, ZMYND15,
FGR, PRKACA, HK3, PNPLA6, GMIP, MS4A14, UNC93B1, PPP1R9B, NBEAL2, SH3BP2, GPBAR1, AP2A1, CDH23, CTSZ, LYNX1, CSK, GNAI2, RP11-603B24.6, VSIR, MYO1F, HCK, ARHGEF1, RNF166, SERPINA1, ITGB2,
RP11-120K18.3, GRINA, TMEM63C, FAM110A, AC079325.6, GNB2, LYPD2, ITGAL, ZNF703, SH3BP1, NOD2, NFAM1, WAS, PITPNM1, CASP5, APOBR, PLCB2, OGFR, MARK2, PPP1R12C, DNAJC5, IMPDH1, NOTCH2, ESRRA, DAGLA,
FLNA, CTSS, ARHGEF10L, TYMP, VIPR1, CARD9, HSPA7, LILRB1, MS4A7, FGL2, NADK, ZYX, ADCY7, GSK3A, SECTM1, ZNF710, PBX2, TYK2, CHST2, NACC2, SBNO2, NCOR2, GAA, CORO1A, MYO1G,
RNASET2, SIRPA, GRK6, STK10, SLC36A1, PREX1, FCN1, PLPPR2, CEBPB, RP5-966M1.6, WDR81, SLC15A3, OLIG1, NDOR1, NCF2, CYBA, RGS19, RIN3, ARHGAP27, MAN2B1, NPEPL1, MGAT1, ANAPC2, PRKCD, POU2F2,
CFP, FMNL1, SH2B2, CST3, RASA3, CHMP4B, SH3BP5L, GRN, CLCN7, MAP3K11, TLN1, KIFC2, DOK2, PTPRJ, GIMAP1-GIMAP5, HSPE1P18, TSC22D4, DCAF15, EHD1, RAB5C, THEMIS2, MPEG1, STAT6, CYBB, KCNQ1,
LILRB3, ARHGAP30, ABCD1, DNM2, FGD2, CCDC88B, SNX18, INPPL1, TMC6, SSBP4, FKBP8, TNFRSF8, ZDHHC7, ABHD17A, FURIN, GRK2, CSNK1G2, TRAPPC14, LILRA3, PKN1, MYH9, HDGF, CAMTA2, SLC49A3, UNC119,
RNPEPL1, ARHGAP45, LASP1, SEPTIN9, ZBTB7A, ATP6V0C, FOXO4, ARHGDIA, ARHGAP4, JUNB, CIC, TMEM102, IL10RA, STK11, SUN2, PCBP1, PGAP6, CPTP, ARAP3, SLC12A9, LST1, ATXN7L3, STK40, ZNF385A, BAG6,
SLC2A6, LYN, DGKZ, RELT, PNPLA2, HLA-C, LTB4R2, TTYH3, STAC3, ZNF653, CLEC4F, RGS14, LRCH4, TMEM259, SCYL1, CD93, CORO1B, PLEKHO2, OGDH, ZNF865, CLPTM1, NAPRT, CD101, SELPLG, NEURL4,
KCNAB2, HLA-B, ABI3, CTSD, ZNF316, WDTC1, ATG16L2, S100A4, ABR, PFN1, LPCAT1, MBD6, LAMP1, LMF2, TLR4, AMDHD2, KIAA0930, FLII, SIGLEC7, RASAL3, DNAJB2, CDKN1C, SIGLEC22P, KLF16, MAP2K3,
PLEC, CD300E, CDC34, SLC6A6, BSG, CALM3, ISY1-RAB43, PPP2R5B, LRRK2, TMEM250, LFNG, SLC7A7, IQSEC1, CYTH4, TTYH2, TELO2, RAB35, MSN, SLC38A10, REXO1, TGFB1, MRTFA, TMEM63B, UBALD1, PIEZO1,
KLF13, IL17RA, SDF4, HDAC10, ITPK1, MBD2, SLC11A1, APH1A, SAMHD1, PPP6R1, STIMATE-MUSTN1, TNFAIP2, KCNC3, NELFB, RAB40C, HSF1, TLR8, DOCK2, ALDH3B1, TLR2, LRP10, GIMAP8, PARP10, ACAP3, CX3CR1
